Organism: Drosophila melanogaster
Source: Gene Ontology annotations
Aspect: biological process
Evidence codes: IBA biological aspect of ancestor; IC inferred by curator; IDA direct assay; IEA electronic annotation; IMP mutant phenotype; ISM sequence model; ISS sequence or structural similarity; NAS non-traceable author statement; TAS traceable author statement

Genes annotated directly (326):
- tRNA:Gly-GCC-1-4 (transfer RNA:Glycine-GCC 1-4): involved in, IC PMID:26673694
- tRNA:Ser-AGA-3-2: involved in, IC PMID:26673694
- mt:tRNA:His-GTG: involved in, ISM PMID:18957446
- RpL37-2: involved in, IEA; ISM
- tRNA:Lys-TTT-2-4: involved in, IC PMID:26673694
- mt:tRNA:Arg-TCG: involved in, ISM PMID:18957446
- tRNA:Ser-GCT-2-1: involved in, IC PMID:26673694
- tRNA:Lys-CTT-1-11 (transfer RNA:Lysine-CTT 1-11): involved in, IC PMID:26673694
- tRNA:Arg-ACG-1-8: involved in, IC PMID:26673694
- tRNA:Leu-CAG-1-7: involved in, IC PMID:26673694
- tRNA:Asp-GTC-1-1 (transfer RNA:Aspartic acid-GTC 1-1): involved in, IC PMID:26673694
- tRNA:Thr-AGT-1-6: involved in, IC PMID:26673694
- tRNA:Asp-GTC-3-1: involved in, IC PMID:26673694
- tRNA:Ala-AGC-2-1: involved in, IC PMID:26673694
- tRNA:Ala-CGC-1-2: involved in, IC PMID:26673694
- tRNA:Glu-CTC-2-2: involved in, IC PMID:26673694
- tRNA:Arg-TCG-2-3: involved in, IC PMID:26673694
- mt:tRNA:Pro-TGG: involved in, ISM PMID:18957446
- RpL34a: involved in, IEA; ISM
- tRNA:Thr-CGT-1-2: involved in, IC PMID:26673694
- tRNA:Leu-TAG-1-2: involved in, IC PMID:26673694
- tRNA:Lys-TTT-2-1: involved in, IC PMID:26673694
- tRNA:Thr-AGT-1-7: involved in, IC PMID:26673694
- mt:tRNA:Gln-TTG: involved in, ISM PMID:18957446
- tRNA:Trp-CCA-1-2 (transfer RNA:Tryptophan-CCA 1-2): involved in, IC PMID:26673694
- tRNA:Asp-GTC-1-9: involved in, IC PMID:26673694
- tRNA:Asp-GTC-1-5: involved in, IC PMID:26673694
- tRNA:Leu-AAG-1-4: involved in, IC PMID:26673694
- tRNA:Ile-TAT-1-1: involved in, IC PMID:26673694
- tRNA:Thr-CGT-1-3: involved in, IC PMID:26673694
- mt:tRNA:Leu-TAA: involved in, ISM PMID:18957446
- tRNA:Gly-TCC-2-2: involved in, IC PMID:26673694
- tRNA:iMet-CAT-1-2: involved in, IC PMID:26673694
- tRNA:Tyr-GTA-1-8: involved in, IC PMID:26673694
- tRNA:Asn-GTT-1-5: involved in, IC PMID:26673694
- tRNA:Gly-GCC-1-10 (transfer RNA:Glycine-GCC 1-10): involved in, IC PMID:26673694
- tRNA:Asn-GTT-1-7: involved in, IC PMID:26673694
- tRNA:Gly-GCC-1-8: involved in, IC PMID:26673694
- tRNA:Ser-TGA-2-1: involved in, IC PMID:26673694
- tRNA:Trp-CCA-1-1: involved in, IC PMID:26673694
- RpL40: involved in, TAS PMID:2165256; IEA
- tRNA:Asn-GTT-1-8: involved in, IC PMID:26673694
- tRNA:Asp-GTC-1-2: involved in, IC PMID:26673694
- tRNA:Val-AAC-2-3: involved in, IC PMID:26673694
- tRNA:Glu-CTC-3-8 (transfer RNA:Glutamic acid-CTC 3-8): involved in, IC PMID:26673694
- eIF3m: involved in, ISS
- tRNA:Pro-TGG-1-4: involved in, IC PMID:26673694
- tRNA:Pro-AGG-1-6: involved in, IC PMID:26673694
- tRNA:Phe-GAA-1-3 (transfer RNA:Phenylalanine-GAA 1-3): involved in, IC PMID:26673694
- tRNA:Phe-GAA-1-7: involved in, IC PMID:26673694
- tRNA:Asn-GTT-1-6: involved in, IC PMID:26673694
- mt:tRNA:Asp-GTC: involved in, ISM PMID:18957446
- tRNA:Gly-GCC-1-13 (transfer RNA:Glycine-GCC 1-13): involved in, IC PMID:26673694
- tRNA:Trp-CCA-2-2: involved in, IC PMID:26673694
- tRNA:Ala-AGC-2-10: involved in, IC PMID:26673694
- tRNA:Glu-TTC-1-3: involved in, IC PMID:26673694
- tRNA:Leu-CAG-1-5: involved in, IC PMID:26673694
- tRNA:Ile-AAT-1-1: involved in, IC PMID:26673694
- tRNA:Tyr-GTA-1-1: involved in, IC PMID:26673694
- tRNA:Ala-AGC-2-11: involved in, IC PMID:26673694
- tRNA:Lys-TTT-2-3: involved in, IC PMID:26673694
- tRNA:Met-CAT-1-1: involved in, IC PMID:26673694
- tRNA:Ser-AGA-2-2 (transfer RNA:Serine-AGA 2-2): involved in, IC PMID:26673694
- tRNA:Gly-GCC-1-9: involved in, IC PMID:26673694
- tRNA:Ser-AGA-2-1: involved in, IC PMID:26673694
- tRNA:Phe-GAA-1-4: involved in, IC PMID:26673694
- tRNA:Arg-TCG-3-1: involved in, IC PMID:26673694
- tRNA:Met-CAT-1-4: involved in, IC PMID:26673694
- eIF1A: involved in, IEA; ISS PMID:9778506
- tRNA:Val-AAC-2-2: involved in, IC PMID:26673694
- CG1789: involved in, ISS
- tRNA:Cys-GCA-2-1 (transfer RNA:Cysteine-GCA 2-1): involved in, IC PMID:26673694
- mt:tRNA:Trp-TCA: involved in, ISM PMID:18957446
- tRNA:Asp-GTC-1-8: involved in, IC PMID:26673694
- tRNA:Gln-TTG-1-3: involved in, IC PMID:26673694
- tRNA:Ala-AGC-2-3: involved in, IC PMID:26673694
- tRNA:Leu-AAG-1-1: involved in, IC PMID:26673694
- mt:tRNA:Ile-GAT (mitochondrial transfer RNA:Isoleucine-GAT): involved in, ISM PMID:18957446
- tRNA:Glu-CTC-3-6 (transfer RNA:Glutamic acid-CTC 3-6): involved in, IC PMID:26673694
- tRNA:Leu-CAG-1-8: involved in, IC PMID:26673694
- tRNA:Gln-CTG-2-2: involved in, IC PMID:26673694
- mt:tRNA:Tyr-GTA: involved in, ISM PMID:18957446
- eIF4E1: involved in, IDA PMID:8027064; ISS PMID:7742371
- tRNA:Pro-AGG-1-5: involved in, IC PMID:26673694
- tRNA:Lys-CTT-1-10 (transfer RNA:Lysine-CTT 1-10): involved in, IC PMID:26673694
- tRNA:Pro-AGG-1-2: involved in, IC PMID:26673694
- tRNA:Arg-TCG-2-2: involved in, IC PMID:26673694
- tRNA:Cys-GCA-1-2: involved in, IC PMID:26673694
- tRNA:Ala-AGC-2-2: involved in, IC PMID:26673694
- tRNA:Asp-GTC-1-7: involved in, IC PMID:26673694
- tRNA:Ser-TGA-1-1: involved in, IC PMID:26673694
- tRNA:Asn-GTT-1-3: involved in, IC PMID:26673694
- tRNA:Tyr-GTA-1-9: involved in, IC PMID:26673694
- tRNA:Val-AAC-2-1: involved in, IC PMID:26673694
- tRNA:Ile-AAT-1-4: involved in, IC PMID:26673694
- tRNA:Pro-TGG-1-1 (transfer RNA:Proline-TGG 1-1): involved in, IC PMID:26673694
- tRNA:Ser-GCT-2-3: involved in, IC PMID:26673694
- tRNA:Lys-CTT-1-2: involved in, IC PMID:26673694
- tRNA:Thr-TGT-2-1: involved in, IC PMID:26673694
- RpL41: involved in, NAS PMID:12196396; IEA
- tRNA:Thr-TGT-1-1: involved in, IC PMID:26673694
- tRNA:Ser-AGA-2-4: involved in, IC PMID:26673694
- tRNA:Arg-TCT-3-1: involved in, IC PMID:26673694
- tRNA:Cys-GCA-4-1: involved in, IC PMID:26673694
- tRNA:Gly-TCC-1-1: involved in, IC PMID:26673694
- tRNA:Arg-ACG-1-2: involved in, IC PMID:26673694
- tRNA:Gly-TCC-1-3: involved in, IC PMID:26673694
- tRNA:Leu-CAA-2-3: involved in, IC PMID:26673694
- mt:tRNA:N: involved in, ISM PMID:18957446
- tRNA:Thr-CGT-1-1: involved in, IC PMID:26673694
- tRNA:Cys-GCA-3-1: involved in, IC PMID:26673694
- mRpL9: involved in, TAS PMID:11279069; IEA
- tRNA:Glu-CTC-3-9: involved in, IC PMID:26673694
- mt:tRNA:Phe-GAA: involved in, ISM PMID:18957446
- tRNA:Glu-CTC-3-4: involved in, IC PMID:26673694
- tRNA:Pro-CGG-2-1: involved in, IC PMID:26673694
- tRNA:iMet-CAT-1-1: involved in, IC PMID:26673694
- tRNA:Gly-GCC-1-6: involved in, IC PMID:26673694
- tRNA:Gly-GCC-1-1: involved in, IC PMID:26673694
- tRNA:Lys-CTT-1-8: involved in, IC PMID:26673694
- tRNA:Leu-CAG-1-6: involved in, IC PMID:26673694
- tRNA:Gln-CTG-2-3: involved in, IC PMID:26673694
- tRNA:Arg-ACG-1-6: involved in, IC PMID:26673694
- tRNA:Arg-TCG-2-4: involved in, IC PMID:26673694
- tRNA:Ala-AGC-1-1: involved in, IC PMID:26673694
- tRNA:His-GTG-1-2: involved in, IC PMID:26673694
- tRNA:Thr-TGT-2-5 (transfer RNA:Threonine-TGT 2-5): involved in, IC PMID:26673694
- tRNA:Lys-CTT-1-3: involved in, IC PMID:26673694
- tRNA:Asp-GTC-1-4: involved in, IC PMID:26673694
- tRNA:Leu-CAG-1-2: involved in, IC PMID:26673694
- tRNA:Lys-CTT-1-6: involved in, IC PMID:26673694
- tRNA:Ser-GCT-2-2: involved in, IC PMID:26673694
- tRNA:Asn-GTT-1-10: involved in, IC PMID:26673694
- tRNA:Val-CAC-2-4: involved in, IC PMID:26673694
- tRNA:Gly-GCC-1-12: involved in, IC PMID:26673694
- tRNA:Lys-CTT-1-4: involved in, IC PMID:26673694
- tRNA:Ala-AGC-2-4: involved in, IC PMID:26673694
- RpS8: involved in, IEA; ISS PMID:9778506
- tRNA:Ala-AGC-2-7: involved in, IC PMID:26673694
- tRNA:Leu-TAA-4-1: involved in, IC PMID:26673694
- tRNA:Gly-GCC-2-1: involved in, IC PMID:26673694
- RpS27: involved in, IC PMID:16889426; IEA; IBA
- tRNA:Cys-GCA-1-4: involved in, IC PMID:26673694
- tRNA:Arg-TCT-1-1: involved in, IC PMID:26673694
- tRNA:Pro-CGG-2-3 (transfer RNA:Proline-CGG 2-3): involved in, IC PMID:26673694
- tRNA:Arg-TCG-4-1: involved in, IC PMID:26673694
- tRNA:Ser-AGA-2-3: involved in, IC PMID:26673694
- tRNA:Thr-AGT-1-1: involved in, IC PMID:26673694
- tRNA:Phe-GAA-1-1: involved in, IC PMID:26673694
- tRNA:Gln-CTG-4-1: involved in, IC PMID:26673694
- tRNA:Gln-CTG-2-4: involved in, IC PMID:26673694
- tRNA:Lys-CTT-1-7: involved in, IC PMID:26673694
- tRNA:Ser-GCT-2-4: involved in, IC PMID:26673694
- tRNA:Val-CAC-2-1: involved in, IC PMID:26673694
- tRNA:Lys-CTT-1-13: involved in, IC PMID:26673694
- tRNA:Arg-ACG-1-1: involved in, IC PMID:26673694
- tRNA:Glu-CTC-2-3: involved in, IC PMID:26673694
- tRNA:Val-CAC-2-5: involved in, IC PMID:26673694
- tRNA:Thr-AGT-1-2 (transfer RNA:Threonine-AGT 1-2): involved in, IC PMID:26673694
- tRNA:Pro-CGG-2-2: involved in, IC PMID:26673694
- tRNA:Pro-CGG-1-1: involved in, IC PMID:26673694
- tRNA:Ile-AAT-1-7: involved in, IC PMID:26673694
- tRNA:Leu-AAG-1-2: involved in, IC PMID:26673694
- tRNA:Phe-GAA-1-5: involved in, IC PMID:26673694
- tRNA:Tyr-GTA-1-6: involved in, IC PMID:26673694
- tRNA:Asp-GTC-1-10 (transfer RNA:Aspartic acid-GTC 1-10): involved in, IC PMID:26673694
- tRNA:Ser-CGA-1-2: involved in, IC PMID:26673694
- mt:tRNA:Ser-GCT: involved in, ISM PMID:18957446
- tRNA:Pro-TGG-1-2: involved in, IC PMID:26673694
- tRNA:Thr-AGT-1-4: involved in, IC PMID:26673694
- tRNA:Glu-TTC-1-4: involved in, IC PMID:26673694
- tRNA:Leu-CAG-1-1: involved in, IC PMID:26673694
- tRNA:Arg-ACG-1-10: involved in, IC PMID:26673694
- RpLP0-like: involved in, IC
- tRNA:Tyr-GTA-1-3: involved in, IC PMID:26673694
- tRNA:iMet-CAT-1-5: involved in, IC PMID:26673694
- tRNA:Ser-CGA-1-1: involved in, IC PMID:26673694
- tRNA:Glu-TTC-1-1: involved in, IC PMID:26673694
- tRNA:Tyr-GTA-1-7: involved in, IC PMID:26673694
- tRNA:Pro-AGG-1-7: involved in, IC PMID:26673694
- tRNA:Ser-AGA-1-1: involved in, IC PMID:26673694
- tRNA:Asp-GTC-1-11: involved in, IC PMID:26673694
- pix: involved in, IMP PMID:16291791; IEA
- tRNA:Asn-GTT-1-9: involved in, IC PMID:26673694
- tRNA:Tyr-GTA-2-1: involved in, IC PMID:26673694
- tRNA:Glu-CTC-3-2: involved in, IC PMID:26673694
- tRNA:Val-CAC-2-3: involved in, IC PMID:26673694
- tRNA:Lys-CTT-1-1: involved in, IC PMID:26673694
- tRNA:Ala-AGC-2-5: involved in, IC PMID:26673694
- tRNA:Arg-ACG-1-3: involved in, IC PMID:26673694
- tRNA:Gly-GCC-1-3: involved in, IC PMID:26673694
- tRNA:Val-CAC-2-6: involved in, IC PMID:26673694
- tRNA:Ile-AAT-1-5: involved in, IC PMID:26673694
- tRNA:Leu-TAA-2-1: involved in, IC PMID:26673694
- tRNA:Arg-TCT-2-1: involved in, IC PMID:26673694
- tRNA:iMet-CAT-1-3: involved in, IC PMID:26673694
- mt:tRNA:Glu-TTC: involved in, ISM PMID:18957446
- tRNA:Met-CAT-1-5: involved in, IC PMID:26673694
- tRNA:Asn-GTT-1-2: involved in, IC PMID:26673694
- tRNA:Thr-AGT-1-5: involved in, IC PMID:26673694
- tRNA:Gln-TTG-1-1: involved in, IC PMID:26673694
- tRNA:Val-CAC-1-1: involved in, IC PMID:26673694
- RpS20: involved in, NAS PMID:9373141; IEA
- tRNA:Val-AAC-2-4: involved in, IC PMID:26673694
- tRNA:Ile-TAT-1-2 (transfer RNA:Isoleucine-TAT 1-2): involved in, IC PMID:26673694
- tRNA:Gln-TTG-1-2: involved in, IC PMID:26673694
- tRNA:Phe-GAA-1-6: involved in, IC PMID:26673694
- tRNA:Ser-AGA-3-1: involved in, IC PMID:26673694
- tRNA:Leu-CAG-1-3: involved in, IC PMID:26673694
- tRNA:Arg-CCT-1-3 (transfer RNA:Arginine-CCT 1-3): involved in, IC PMID:26673694
- tRNA:Pro-AGG-1-1: involved in, IC PMID:26673694
- tRNA:Pro-TGG-1-5: involved in, IC PMID:26673694
- tRNA:Ser-GCT-1-1: involved in, IC PMID:26673694
- tRNA:Ala-CGC-1-3: involved in, IC PMID:26673694
- tRNA:Thr-AGT-1-3: involved in, IC PMID:26673694
- tRNA:Leu-TAG-1-1: involved in, IC PMID:26673694
- tRNA:Asp-GTC-1-12: involved in, IC PMID:26673694
- tRNA:Pro-AGG-1-4: involved in, IC PMID:26673694
- tRNA:Tyr-GTA-1-2: involved in, IC PMID:26673694
- tRNA:iMet-CAT-2-1: involved in, IC PMID:26673694
- tRNA:Leu-CAG-1-4: involved in, IC PMID:26673694
- tRNA:Arg-TCG-3-4 (transfer RNA:Arginine-TCG 3-4): involved in, IC PMID:26673694
- tRNA:Trp-CCA-2-3: involved in, IC PMID:26673694
- mt:tRNA:Ser-TGA: involved in, ISM PMID:18957446
- tRNA:Leu-CAA-1-1: involved in, IC PMID:26673694
- tRNA:iMet-CAT-1-4 (transfer RNA:initiator Methionine-CAT 1-4): involved in, IC PMID:26673694
- tRNA:Gln-CTG-1-1: involved in, IC PMID:26673694
- tRNA:Gly-GCC-1-2: involved in, IC PMID:26673694
- tRNA:Gly-TCC-1-4: involved in, IC PMID:26673694
- tRNA:Lys-TTT-2-5: involved in, IC PMID:26673694
- tRNA:Ser-AGA-2-5: involved in, IC PMID:26673694
- tRNA:Arg-TCG-1-1: involved in, IC PMID:26673694
- tRNA:Ile-AAT-1-2: involved in, IC PMID:26673694
- tRNA:Val-AAC-1-2: involved in, IC PMID:26673694
- tRNA:Gln-CTG-2-1: involved in, IC PMID:26673694
- tRNA:Leu-CAA-2-1: involved in, IC PMID:26673694
- tRNA:Ala-AGC-2-9: involved in, IC PMID:26673694
- tRNA:Lys-CTT-1-12 (transfer RNA:Lysine-CTT 1-12): involved in, IC PMID:26673694
- tRNA:Ile-AAT-1-3: involved in, IC PMID:26673694
- tRNA:Lys-TTT-2-2 (transfer RNA:Lysine-TTT 2-2): involved in, IC PMID:26673694
- tRNA:Trp-CCA-2-1: involved in, IC PMID:26673694
- tRNA:Gly-GCC-1-11: involved in, IC PMID:26673694
- tRNA:Asn-GTT-1-4: involved in, IC PMID:26673694
- tRNA:Glu-CTC-3-3: involved in, IC PMID:26673694
- tRNA:Arg-ACG-1-7: involved in, IC PMID:26673694
- tRNA:Ile-AAT-1-9: involved in, IC PMID:26673694
- tRNA:Arg-CCT-1-1: involved in, IC PMID:26673694
- tRNA:His-GTG-1-4 (transfer RNA:Histidine-GTG 1-4): involved in, IC PMID:26673694
- tRNA:Met-CAT-1-2: involved in, IC PMID:26673694
- tRNA:Lys-TTT-1-1: involved in, IC PMID:26673694
- tRNA:Gly-TCC-2-1: involved in, IC PMID:26673694
- tRNA:Gln-TTG-2-1: involved in, IC PMID:26673694
- tRNA:Tyr-GTA-1-4: involved in, IC PMID:26673694
- tRNA:Glu-CTC-3-5: involved in, IC PMID:26673694
- tRNA:Lys-CTT-1-9: involved in, IC PMID:26673694
- tRNA:Leu-AAG-1-3: involved in, IC PMID:26673694
- tRNA:Arg-ACG-1-9 (transfer RNA:Arginine-ACG 1-9): involved in, IC PMID:26673694
- tRNA:Pro-AGG-1-3: involved in, IC PMID:26673694
- tRNA:Glu-CTC-1-1: involved in, ISM PMID:26673694
- tRNA:His-GTG-1-5: involved in, IC PMID:26673694
- mt:tRNA:Gly-TCC (mitochondrial transfer RNA:Glycine-TCC): involved in, ISM PMID:18957446
- tRNA:Pro-CGG-3-1: involved in, IC PMID:26673694
- mRpS17: involved in, IEA; ISS; ISS PMID:11279123
- tRNA:Cys-GCA-1-3: involved in, IC PMID:26673694
- tRNA:Ala-TGC-2-1: involved in, IC PMID:26673694
- mt:tRNA:Cys-GCA: involved in, ISM PMID:18957446
- tRNA:Leu-TAA-3-1 (transfer RNA:Leucine-TAA 3-1): involved in, IC PMID:26673694
- tRNA:Thr-TGT-2-3: involved in, IC PMID:26673694
- tRNA:Ala-CGC-1-1: involved in, IC PMID:26673694
- mRpS34: involved in, ISS PMID:11279123
- tRNA:Leu-CAA-2-2: involved in, IC PMID:26673694
- mt:tRNA:Leu-TAG: involved in, ISM PMID:18957446
- tRNA:Glu-CTC-3-7: involved in, IC PMID:26673694
- tRNA:Gln-CTG-2-5: involved in, IC PMID:26673694
- tRNA:Cys-GCA-1-1: involved in, IC PMID:26673694
- tRNA:Glu-CTC-3-1: involved in, IC PMID:26673694
- tRNA:His-GTG-1-1: involved in, IC PMID:26673694
- tRNA:Thr-TGT-2-4 (transfer RNA:Threonine-TGT 2-4): involved in, IC PMID:26673694
- tRNA:Arg-TCG-3-3: involved in, IC PMID:26673694
- tRNA:Gly-TCC-1-2: involved in, IC PMID:26673694
- tRNA:Thr-AGT-2-1: involved in, IC PMID:26673694
- tRNA:Trp-CCA-2-5: involved in, IC PMID:26673694
- tRNA:Asp-GTC-1-3: involved in, IC PMID:26673694
- tRNA:Asn-GTT-1-1: involved in, IC PMID:26673694
- tRNA:Thr-TGT-2-2: involved in, IC PMID:26673694
- tRNA:His-GTG-1-3: involved in, IC PMID:26673694
- tRNA:Glu-TTC-1-5: involved in, IC PMID:26673694
- mt:tRNA:Lys-CTT: involved in, ISM PMID:18957446
- tRNA:Tyr-GTA-1-5: involved in, IC PMID:26673694
- tRNA:Arg-TCG-3-2: involved in, IC PMID:26673694
- tRNA:Ala-TGC-1-1: involved in, IC PMID:26673694
- tRNA:Ala-AGC-2-6: involved in, IC PMID:26673694
- eIF4G1: involved in, IDA PMID:8027064
- tRNA:Arg-CCT-1-2: involved in, IC PMID:26673694
- tRNA:Leu-TAA-1-1: involved in, IC PMID:26673694
- tRNA:Phe-GAA-1-8: involved in, IC PMID:26673694
- tRNA:Trp-CCA-2-6: involved in, IC PMID:26673694
- tRNA:Arg-ACG-1-5: involved in, IC PMID:26673694
- tRNA:Val-TAC-1-1: involved in, IC PMID:26673694
- tRNA:Met-CAT-1-3: involved in, IC PMID:26673694
- tRNA:Gly-GCC-1-5: involved in, IC PMID:26673694
- tRNA:Ser-CGA-1-3: involved in, IC PMID:26673694
- tRNA:Glu-CTC-2-1: involved in, IC PMID:26673694
- tRNA:Trp-CCA-2-4: involved in, IC PMID:26673694
- tRNA:Arg-ACG-1-4: involved in, IC PMID:26673694
- tRNA:Phe-GAA-1-2: involved in, IC PMID:26673694
- tRNA:Ile-AAT-1-6: involved in, IC PMID:26673694
- tRNA:Val-CAC-2-2: involved in, IC PMID:26673694
- tRNA:Ile-AAT-1-8: involved in, IC PMID:26673694
- tRNA:Ser-GCT-2-5: involved in, IC PMID:26673694
- tRNA:Glu-TTC-1-2: involved in, IC PMID:26673694
- tRNA:Gln-CTG-3-1: involved in, IC PMID:26673694
- tRNA:Asp-GTC-1-6: involved in, IC PMID:26673694
- tRNA:Glu-TTC-1-6: involved in, IC PMID:26673694
- tRNA:Val-TAC-1-2: involved in, IC PMID:26673694
- mt:tRNA:Met-CAT: involved in, ISM PMID:18957446
- tRNA:Val-AAC-1-1: involved in, IC PMID:26673694
- tRNA:Ala-AGC-2-8: involved in, IC PMID:26673694
- tRNA:Lys-CTT-1-5: involved in, IC PMID:26673694
- tRNA:Arg-TCG-2-1: involved in, IC PMID:26673694
- mt:tRNA:Ala-TGC: involved in, ISM PMID:18957446
- tRNA:Gly-GCC-1-7: involved in, IC PMID:26673694
- tRNA:Met-CAT-2-1: involved in, IC PMID:26673694
- tRNA:SeC-TCA-1-1: involved in, IC PMID:26673694
- tRNA:Ser-CGA-1-4: involved in, IC PMID:26673694
- tRNA:Pro-TGG-1-3: involved in, IC PMID:26673694

Genes annotated directly: involved in, IBA (6):
- eRF3
- eEF1alpha1
- ArgRS (Arginyl-tRNA synthetase)
- eEF1alpha2
- CG31156 (uncharacterized protein)
- HBS1 (HBS1)

Genes annotated directly: involved in, IEA (109):
- ArgRS-m (Arginyl-tRNA synthetase, mitochondrial)
- AsnRS (Asparaginyl-tRNA synthetase)
- bonsai (bonsai)
- CG10602 (uncharacterized protein)
- CG13126 (uncharacterized protein)
- CysRS (Cysteinyl-tRNA synthetase)
- GatA (Glutamyl-tRNA amidotransferase, subunit A)
- GlnRS (Glutaminyl-tRNA synthetase)
- GluProRS (Glutamyl-prolyl-tRNA synthetase)
- LeuRS (Leucyl-tRNA synthetase)
- mRpL1 (mitochondrial ribosomal protein L1)
- mRpL13 (mitochondrial ribosomal protein L13)
- mRpL14 (mitochondrial ribosomal protein L14)
- mRpL15 (mitochondrial ribosomal protein L15)
- mRpL16 (mitochondrial ribosomal protein L16)
- mRpL17 (mitochondrial ribosomal protein L17)
- mRpL18 (mitochondrial ribosomal protein L18)
- mRpL19 (mitochondrial ribosomal protein L19)
- mRpL2 (mitochondrial ribosomal protein L2)
- mRpL20 (mitochondrial ribosomal protein L20)
- mRpL21 (mitochondrial ribosomal protein L21)
- mRpL23 (mitochondrial ribosomal protein L23)
- mRpL3 (mitochondrial ribosomal protein L3)
- mRpL32 (mitochondrial ribosomal protein L32)
- mRpL33 (mitochondrial ribosomal protein L33)
- mRpL34 (mitochondrial ribosomal protein L34)
- mRpL35 (mitochondrial ribosomal protein L35)
- mRpL36 (mitochondrial ribosomal protein L36)
- mRpL37 (mitochondrial ribosomal protein L37)
- mRpL4 (mitochondrial ribosomal protein L4)
- mRpL47 (mitochondrial ribosomal protein L47)
- mRpL49 (mitochondrial ribosomal protein L49)
- mRpS14 (mitochondrial ribosomal protein S14)
- mRpS16 (mitochondrial ribosomal protein S16)
- mRpS18A (mitochondrial ribosomal protein S18A)
- mRpS18B (mitochondrial ribosomal protein S18B)
- mRpS18C (mitochondrial ribosomal protein S18C)
- mRpS2 (mitochondrial ribosomal protein S2)
- mRpS21 (mitochondrial ribosomal protein S21)
- mRpS23 (mitochondrial ribosomal protein S23)
- mRpS30 (mitochondrial ribosomal protein S30)
- mRpS6 (mitochondrial ribosomal protein S6)
- mRpS9 (mitochondrial ribosomal protein S9)
- mRRF1 (mitochondrial ribosome recycling factor 1)
- orb (oo18 RNA-binding protein)
- orb2 (orb2)
- RpL10Aa (Ribosomal protein L10Aa)
- RpL10Ab (Ribosomal protein L10Ab)
- RpL13 (Ribosomal protein L13)
- RpL13A (Ribosomal protein L13A)
- RpL14 (Ribosomal protein L14)
- RpL15 (Ribosomal protein L15)
- RpL17 (Ribosomal protein L17)
- RpL18 (Ribosomal protein L18)
- RpL18A (Ribosomal protein L18A)
- RpL19 (Ribosomal protein L19)
- RpL21 (Ribosomal protein L21)
- RpL22 (Ribosomal protein L22)
- RpL22-like (Ribosomal protein L22-like)
- RpL23 (Ribosomal protein L23)
- RpL23A (Ribosomal protein L23A)
- RpL26 (Ribosomal protein L26)
- RpL27 (Ribosomal protein L27)
- RpL27A (Ribosomal protein L27A)
- RpL28 (Ribosomal protein L28)
- RpL29 (Ribosomal protein L29)
- RpL31 (Ribosomal protein L31)
- RpL32 (Ribosomal protein L32)
- RpL34b (Ribosomal protein L34b)
- RpL35 (Ribosomal protein L35)
- RpL35A (Ribosomal protein L35A)
- RpL36 (Ribosomal protein L36)
- RpL36A (Ribosomal protein L36A)
- RpL37-1 (Ribosomal protein L37-1)
- RpL37A (Ribosomal protein L37A)
- RpL38 (Ribosomal protein L38)
- RpL39 (Ribosomal protein L39)
- RpL4 (Ribosomal protein L4)
- RpL5 (Ribosomal protein L5)
- RpL6 (Ribosomal protein L6)
- RpL8 (Ribosomal protein L8)
- RpL9 (Ribosomal protein L9)
- RpS11 (Ribosomal protein S11)
- RpS12 (Ribosomal protein S12)
- RpS13 (Ribosomal protein S13)
- RpS15 (Ribosomal protein S15)
- RpS15Aa (Ribosomal protein S15Aa)
- RpS15Ab (Ribosomal protein S15Ab)
- RpS16 (Ribosomal protein S16)
- RpS17 (Ribosomal protein S17)
- RpS18 (Ribosomal protein S18)
- RpS19a (Ribosomal protein S19a)
- RpS19b (Ribosomal protein S19b)
- RpS21 (Ribosomal protein S21)
- RpS24 (Ribosomal protein S24)
- RpS26 (Ribosomal protein S26)
- RpS27A (Ribosomal protein S27A)
- RpS28-like (Ribosomal protein S28-like)
- RpS28a (Ribosomal protein S28a)
- RpS28b (Ribosomal protein S28b)
- RpS29 (Ribosomal protein S29)
- RpS3 (Ribosomal protein S3)
- RpS30 (Ribosomal protein S30)
- RpS6 (Ribosomal protein S6)
- RpS7 (Ribosomal protein S7)
- RpS9 (Ribosomal protein S9)
- SecS (Sec synthetase)
- sta (stubarista)
- tRNA:Asp-GTC-2-1 (transfer RNA:Aspartic acid-GTC 2-1)

Genes annotated directly: involved in, IEA; IBA (22):
- mRpL11 (mitochondrial ribosomal protein L11)
- mRpL12 (mitochondrial ribosomal protein L12)
- mRpL22 (mitochondrial ribosomal protein L22)
- mRpL24 (mitochondrial ribosomal protein L24)
- mRpL27 (mitochondrial ribosomal protein L27)
- mRpL30 (mitochondrial ribosomal protein L30)
- mRpS11 (mitochondrial ribosomal protein S11)
- mRpS5 (mitochondrial ribosomal protein S5)
- mRpS7 (mitochondrial ribosomal protein S7)
- RpL10 (Ribosomal protein L10)
- RpL11 (Ribosomal protein L11)
- RpL12 (Ribosomal protein L12)
- RpL3 (Ribosomal protein L3)
- RpS14a (Ribosomal protein S14a)
- RpS14b (Ribosomal protein S14b)
- RpS2 (Ribosomal protein S2)
- RpS23 (Ribosomal protein S23)
- RpS3A (Ribosomal protein S3A)
- RpS4 (Ribosomal protein S4)
- RpS5a (Ribosomal protein S5a)
- RpS5b (Ribosomal protein S5b)
- tko (technical knockout)

Genes annotated directly: involved in, ISS; IBA (5):
mRpL10, mRpL41, mRpL51, mRpL52, mRpL55

Genes annotated directly: involved in, ISM (96):
- 5SrRNA:CR33373 (5S ribosomal RNA)
- 5SrRNA:CR33413 (5S ribosomal RNA)
- 5SrRNA:CR33369 (5S ribosomal RNA)
- 5SrRNA:CR33426 (5S ribosomal RNA)
- 5SrRNA:CR33378 (5S ribosomal RNA)
- 5SrRNA:CR33353 (5S ribosomal RNA)
- 5SrRNA:CR33397 (5S ribosomal RNA)
- 5SrRNA:CR33410 (5S ribosomal RNA)
- 5SrRNA:CR33447 (5S ribosomal RNA)
- 5SrRNA:CR33362 (5S ribosomal RNA)
- 5SrRNA:CR33358 (5S ribosomal RNA)
- 5SrRNA:CR33422 (5S ribosomal RNA)
- 5SrRNA:CR33387 (5S ribosomal RNA)
- 5SrRNA:CR33429 (5S ribosomal RNA)
- 5SrRNA:CR33443 (5S ribosomal RNA)
- 5SrRNA:CR33431 (5S ribosomal RNA)
- 5SrRNA:CR33372 (5S ribosomal RNA)
- 5SrRNA:CR33427 (5S ribosomal RNA)
- 5SrRNA:CR33439 (5S ribosomal RNA)
- 5SrRNA:CR33367 (5S ribosomal RNA)
- 5SrRNA:CR33361 (5S ribosomal RNA)
- 5SrRNA:CR33354 (5S ribosomal RNA)
- 5SrRNA:CR33366 (5S ribosomal RNA)
- 5SrRNA:CR33407 (5S ribosomal RNA)
- 5SrRNA:CR33441 (5S ribosomal RNA)
- 5SrRNA:CR33421 (5S ribosomal RNA)
- 5SrRNA:CR33438 (5S ribosomal RNA)
- 5SrRNA:CR33432 (5S ribosomal RNA)
- 5SrRNA:CR33365 (5S ribosomal RNA)
- 5SrRNA:CR33424 (5S ribosomal RNA)
- 5SrRNA:CR33450 (5S ribosomal RNA)
- 5SrRNA:CR33435 (5S ribosomal RNA)
- 5SrRNA:CR33433 (5S ribosomal RNA)
- 5SrRNA:CR33374 (5S ribosomal RNA)
- 5SrRNA:CR33395 (5S ribosomal RNA)
- 5SrRNA:CR33381 (5S ribosomal RNA)
- 5SrRNA:CR33400 (5S ribosomal RNA)
- 5SrRNA:CR33405 (5S ribosomal RNA)
- 5SrRNA:CR33401 (5S ribosomal RNA)
- 5SrRNA:CR33451 (5S ribosomal RNA)
- 5SrRNA:CR33394 (5S ribosomal RNA)
- 5SrRNA:CR33382 (5S ribosomal RNA)
- 5SrRNA:CR33423 (5S ribosomal RNA)
- 5SrRNA:CR33436 (5S ribosomal RNA)
- 5SrRNA:CR33391 (5S ribosomal RNA)
- 5SrRNA:CR33388 (5S ribosomal RNA)
- 5SrRNA:CR33379 (5S ribosomal RNA)
- 5SrRNA:CR33409 (5S ribosomal RNA)
- 5SrRNA:CR33385 (5S ribosomal RNA)
- 5SrRNA:CR33452 (5S ribosomal RNA)
- 5SrRNA:CR33417 (5S ribosomal RNA)
- 5SrRNA:CR33377 (5S ribosomal RNA)
- 5SrRNA:CR33392 (5S ribosomal RNA)
- 5SrRNA:CR33393 (5S ribosomal RNA)
- 5SrRNA:CR33389 (5S ribosomal RNA)
- 5SrRNA:CR33376 (5S ribosomal RNA)
- 5SrRNA:CR33370 (5S ribosomal RNA)
- 5SrRNA:CR33428 (5S ribosomal RNA)
- 5SrRNA:CR33368 (5S ribosomal RNA)
- 5SrRNA:CR33415 (5S ribosomal RNA)
- 5SrRNA:CR33446 (5S ribosomal RNA)
- 5SrRNA:CR33398 (5S ribosomal RNA)
- 5SrRNA:CR33390 (5S ribosomal RNA)
- 5SrRNA:CR33355 (5S ribosomal RNA)
- 5SrRNA:CR33402 (5S ribosomal RNA)
- 5SrRNA:CR33384 (5S ribosomal RNA)
- 5SrRNA:CR33434 (5S ribosomal RNA)
- 5SrRNA:CR33404 (5S ribosomal RNA)
- 5SrRNA:CR33414 (5S ribosomal RNA)
- 5SrRNA:CR33420 (5S ribosomal RNA)
- 5SrRNA:CR33386 (5S ribosomal RNA)
- 5SrRNA:CR33408 (5S ribosomal RNA)
- 5SrRNA:CR33445 (5S ribosomal RNA)
- 5SrRNA:CR33403 (5S ribosomal RNA)
- 5SrRNA:CR33425 (5S ribosomal RNA)
- 5SrRNA:CR33399 (5S ribosomal RNA)
- 5SrRNA:CR33359 (5S ribosomal RNA)
- 5SrRNA:CR33418 (5S ribosomal RNA)
- 5SrRNA:CR33419 (5S ribosomal RNA)
- 5SrRNA:CR33440 (5S ribosomal RNA)
- 5SrRNA:CR33357 (5S ribosomal RNA)
- 5SrRNA:CR33448 (5S ribosomal RNA)
- 5SrRNA:CR33412 (5S ribosomal RNA)
- 5SrRNA:CR33383 (5S ribosomal RNA)
- 5SrRNA:CR33449 (5S ribosomal RNA)
- 5SrRNA:CR33375 (5S ribosomal RNA)
- 5SrRNA:CR33430 (5S ribosomal RNA)
- 5SrRNA:CR33360 (5S ribosomal RNA)
- 5SrRNA:CR33380 (5S ribosomal RNA)
- 5SrRNA:CR33444 (5S ribosomal RNA)
- 5SrRNA:CR33442 (5S ribosomal RNA)
- 5SrRNA:CR33364 (5S ribosomal RNA)
- 5SrRNA:CR33406 (5S ribosomal RNA)
- 5SrRNA:CR33437 (5S ribosomal RNA)
- 5SrRNA:CR33411 (5S ribosomal RNA)
- 5SrRNA:CR33396 (5S ribosomal RNA)

Further genes annotated to more specific terms (165):
eIF3g1, eIF3h, mRpL42, MCTS1, eIF2D, CG6550, mRpS24, RpS10b, eEF1delta, 128up, GluRS-m, eIF1, Tcs5, mRpL43, mEFG1, eIF4H2, pelo, mEFTu1, GlyRS, Slimp, eIF4H1, CG1750, mRpL48, mRpL40, eEF2,
CG11710, CG8097, mRpS29, NAT1, SerRS, AlaRS, eIF3f1, RpLP1, eIF4G2, eIF4E4, CG4679, beta-PheRS, CG6195, mRpL46, eIF4B, mt:tRNA:Thr-TGT, eIF3e, CG6094, eIF2Bepsilon, eIF6, PheRS-m, eIF3f2, mEFTs, eIF3l, RpL7A,
RpL7, TrpRS-m, DENR, eRF1, Trm7-34, alpha-PheRS, mRpS25, RpL30, mIF2, eIF4E5, ProRS-m, LeuRS-m, mRpL45, TyrRS, mRRF2, eIF3i, mRpS26, eIF3g2, RpS10a, IleRS, SerRS-m, HemK1, CG10802, eIF2Bgamma, RpL24-like,
eIF2beta, CG4884, Tcs6, CysRS-m, MetRS, mRpS22, ValRS, mRpL39, CRIF, CG4849, eIF5, CG12848, RpLP2, CG30100, AlaRS-m, CG11414, mt:lrRNA, mRpS28, mRF1, Sbp2, CG31957, eIF5B, AspRS, HisRS, mt:srRNA,
eEF5, TyrRS-m, LysRS, RpS25, nocte, eIF2Balpha, mRpL54, Saysd1, ValRS-m, Ltn1, eIF4A, eIF3c, eEFSec, RpLP0, mRpL28, TrpRS, CG8635, GAPsec, mRpS31, eIF4EHP, RpL24, eEF1gamma, mEFTu2, eIF2Bdelta, CNBP,
eIF2alpha, RpL7-like, AsnRS-m, eIF2Bbeta, CG13344, mRpS10, AspRS-m, eIF2gamma, mIF3, CG2017, eEF1beta, eIF3d1, eIF2A, Tcs3, Dgp-1, Rack1, CG3909, mRpL53, eIF4E6, IleRS-m, mRpL44, eIF3k, GatC, MetRS-m, Trm7-32,
ThrRS, eIF3a, mxt, eIF4E3, Clbn, mt:tRNA:Val-TAC, mRpS33, eIF3b, eIF3j, eIF3d2, GatB, mRpS35, mRpL50, mRpL38, eIF4E7

GO term: translation
The cellular metabolic process in which a protein is formed, using the sequence of a mature mRNA or circRNA molecule to specify the sequence of amino acids in a polypeptide chain. Translation is mediated by the ribosome, and begins with the formation of a ternary complex between aminoacylated initiator methionine tRNA, GTP, and initiation factor 2, which subsequently associates with the small subunit of the ribosome and an mRNA or circRNA. Translation ends with the release of a polypeptide chain from the ribosome.
Identifier: GO:0006412
Synonyms: protein translation
Parent terms: is a macromolecule biosynthetic process; is a protein metabolic process; part of protein biosynthetic process
Child terms with annotated genes: cytoplasmic translation (145); translational initiation (57); translational elongation (34); translational termination (8); tRNA aminoacylation for protein translation (38); mitochondrial translation (124); maintenance of translational fidelity (5)
